Organism: Homo sapiens
Source: Enrichr library PhenGenI Association 2021
Set type: genes mapped to variants associated with a trait
Resource: https://www.ncbi.nlm.nih.gov/gap/phegeni

Genes (1037):
STRADA, RPS5P5, KCTD9P6, ZNF813, SELENOO, RPS12P24, PLPPR5, FNIP1, RNA5SP348, KLHL29, OLA1, SERPINE2, CST8, SLC4A1AP, LINGO2, POLN, RPL34P19, SEC24B, RPL29P12, CIR1P1, CLDN18, FBXL7, IL6R, FUCA1P1, MICAL2,
ARHGAP20, CSTP2, ATP5PBP6, MEGF10, HNF4G, MTMR3, SIK1, CCDC88C, MTBP, RELN, MIR6731, HERC2, HMGB3P23, TREML2, NDUFA12, SGK1, LRATD2, PHB1P14, CDK5P1, DYNC1I1, COL18A1, OBI1-AS1, CNOT2, PPIAP17, OTX2P1,
SESTD1, PCNX1, DDX18, SMNP, THSD7A, RASSF5, MIR924HG, RPL23AP52, UCP1, HMGN1P22, SLC8A1-AS1, RPL18P7, RPS6P17, LRRC39, PROX1-AS1, MTCL1P1, TAFA5, NACAP6, DCN, TNRC6C, CDKAL1, NEUROD6, CCDC148, NDUFA9, MRPS36P2,
PRR16, TERC, NAALADL2, MTHFD1L, CCDC89, PRRC2C, RPL21P105, C4BPAP2, SEMA3C, PPP5D1P, CASC6, IL6, TAC1, CHN2, SNORD56B, HIF1AN, RNA5SP169, MRPS36P1, ZNF320, SLC25A6P5, TANGO2, STEAP3, FOXL1, OTOF, MPZL1,
VSNL1, ST18, RPL12P37, DNAJA1P1, THSD7B, RFC3P1, POM121L12, ZC3H12C, MRPS36P3, MS4A3, BMP7, APCDD1L-DT, LOC90768, CDH9, CADPS, ARL2BPP7, NMTRV-TAC1-1, DIP2C, PTPRG, F2R, ANO4, HLA-DRB9, RNF111, TLN2, SFMBT2,
MIR3660, TMCO4, RPS20P25, TARS2P1, VWC2L-IT1, TCF24, BUD13, ANKRD55, LOC101929660, DACH1, LRIG3, SLC44A5, LIPC, NCKAP5, AHNAK, CD24, SNX9, HMGN1P15, RPL26P21, LINC01249, PLCL1, TBC1D9, LINGO1, SDHDP3, RNA5SP309,
SQSTM1, HLA-DRB1, PPP1R42, RNA5SP173, GALNT7, SZT2, C9orf152, SMARCD2, KCNK1, LINC00475, EDAR, MGST2, RPS20P10, FBXO8, LINC00343, DMRTB1, GAPDHP15, LIMS2, MPP3, PLPP4, ADGRG2, NR3C1, LOC101930370, RNU7-51P, SPPL2A,
MIR4329, SOCS5, HRK, RPL21P55, GALNT8, CNTNAP2, SCML4, EN2, IZUMO3, ARIH1, SHANK2, ADSS2, LOC101927024, LINC00917, TIMP2, NECTIN2, ETS1, CDH7, LSP1P3, AGMO, VPS13B, PHKG1P3, TRAPPC2P2, WAC, METTL4,
IQUB, BZW2, UBL5P1, RBM19, CELF1, LOC644135, PURPL, GALNT2, ACE, FAT1, LINC00693, PTCHD3, MIR6843, ZNF292, SESN3, RPS27P10, HIGD1AP2, RPL26P32, LOC100130950, RPSAP47, FGF10, LOC100130964, HPRT1P2, OTUD4P1, LRRC37A,
SP6, CRADD, RNA5SP489, APOE, CDH1, STK32B, RAPGEF5, CFAP20DC-AS1, NPM1P11, LINC01111, LINC00877, LOC652276, NRG1, CLDN1, CNTN1, ALDH4A1, LOC102724420, CELF2, TSPAN16, ERCC6L2-AS1, CCZ1B, AKAP8P1, G3BP1, TREM2, MYRFL,
SNAR-I, RPL35AP15, UBBP3, NME9, KCNK12, RAB3D, SEM1, ANKRD22, ZBTB10, TENM4, AEN, MIR7702, GRIN2B, RAB9BP1, EML1, DTWD2, TGM6, USP10, SLMAP, PICALM, CDH19, ARHGAP18, RPL21P101, PARVB, HECW1,
SELP, ATP6V0E2, RNA5SP154, LAMA1, OSBPL1A, TXN, OVCH1-AS1, TMEM106B, LINC01116, LINC00494, CDON, PIRAT1, EEF1A1P28, XPO6, KCTD2, PSAT1P4, GLRA2, R3HDM2P2, HSPE1P20, ARVCF, RPL7AP23, WNT3, ARL17B, DYRK2, GAB2,
LINC00898, NLN, XPOTP1, TBC1D3, CNGB1, MPP7, ST3GAL1, LINC00707, PDE7B, LOC100379224, PDHA1, RPL17P25, KIF5B, RBBP4P4, NDUFAF6, ITSN2, TRL-CAG2-1, SMARCE1P4, C14orf132, NMU, SNORD3P3, RPEP2, RNA5SP228, AFF1, MYRIP,
PUS1, NPVF, RPL39P27, RORA, TFEB, VAT1L, PNPLA7, OSER1-DT, TFCP2L1, MRPS35P1, SH3RF3-AS1, TF, AJAP1, EXOC4, RPL15P15, PELI2, PHF21A, COL12A1, FAM181A, KHDRBS2, RPS12P10, PKD1L1, B3GALT1, ACSL6, CASC18,
SLC10A2, HDAC9, LOC100505504, RPL7P38, GTF2H3, HLA-DQA1, BCAS3, HNRNPA1P4, CDC42EP3, JPH3, SLC24A4, RPS2P24, ZNF536, RNA5SP43, CYCS, LOC730100, ERO1A, HMGB3P12, SPON1, SPRED2, LINC00290, HBEGF, MIR6772, RPS15AP34, IL21-AS1,
LINC00520, RPS27P21, RNY4P18, LINC00348, VN1R42P, NEDD9, GYG1P2, LINC01134, RYR2, IMPG1, MEI4, RAC1P2, NRXN3, HMG20A, FRMD6-AS2, MTND3P4, GGACT, TPTE2P3, TCF15, CAMK4, LOC340512, PPIHP2, EEF1B2P2, RBMX2P4, FANCD2OS,
CCDC134, ZNF622, BAALC, PHLDA1, MIR548AG1, ACTR2, CYB561, LOC101928704, RPL36AP40, LINC01567, RPL26P3, PPP4R3A, C10orf71, SERINC5, CYP7B1, LOC390956, ECRG4, KRT18P54, TRPS1, ERBB4, RPS17P2, COL25A1, RPL7P23, EFR3A, PAPOLG,
DCHS2, NKAIN2, ALOX12, LINC01243, CTNND2, LINC01276, RALYL, FRMD4A, RNA5SP326, ZNF862, LYPLA1P1, PCED1B-AS1, LINC01254, PCDH11X, FXNP1, HAS2-AS1, CIMAP3, MRPL50P4, LRAT, DNAH6, MMP3, ATXN7L1, RMP64, SLC71A1, OACYLP,
TCAM1P, RPS3AP17, FTH1P24, NFU1P1, COL4A4, GALNT17, MIR587, MTND2P21, JKAMPP1, BRMS1L, CYRIA, GLIS3, SGK3, SOCS5P5, CCRL2, NPAS3, L3MBTL4, LINC02888, PDE1A, NFATC1, CREB3L1, IL34, KRT19P2, TSNAX-DISC1, DBT,
PER3P1, OR7E89P, SNRPCP18, LOC101928694, GRID1-AS1, MIR101-2, MAPRE1P2, RPL15P2, SEC11C, PTTG1P1, EIF4A1P13, ANGPT4, BIN1, KSR2, ACKR2, SEMA3A, NFE2L3P1, SORL1, SLC39A8, LOC284241, RNU6-21P, HSPA8P8, UBA52P1, BICRA, FZD6,
SLC12A2-DT, F13A1, DGKH, ATXN1, TMEM94, AGBL1, REL-DT, SEPTIN5, GLI2, LINC01099, MEF2C-AS1, MAP2K5, AHCYL1, LOC100289673, RABEPKP1, MEIKIN, TUBA8, PELI3, PIEZO2, LINC03022, PPP1R3B, ZBED5-AS1, LINC00470, ZNF703, CTHRC1,
OFCC1, BLACE, MTND4P15, NANOGNBP1, MLN, HAND1, RPS2P1, BMPER, CSNK2A1, PRICKLE2-AS3, OSTN, ARF4P4, DYNLRB2, MSC, PA2G4, OSBPL6, RPL7AP40, EXOC1, GABRA2, ZNF90, LOC400870, CFAP20DC, LINC01550, TUSC1, CDR2L,
MAPKAPK5P1, PLPPR4, METTL21EP, ZNF224, RPS15AP3, SLC28A1, LOC102724484, RBBP4P6, MARK2P15, BCL10, HNRNPA1P39, IRX1, CRHR1, PKNOX2, EFNA5, MS4A4A, CIMIP4, LINC00615, SDR9C7, EEF1A1P17, TENT5A, LOC102724297, AP2A2, HTR1B, TULP4,
SUDS3, EDIL3, HIGD1AP3, LOC101928948, DDX10P1, NR5A2, CPM, MRPL45, MS4A6A, LOC102724557, RPSAP48, SYNJ1, OR4C49P, LINC01248, ABCA1, MAF, SAP30L, LINC01020, SUN1, DYNLL1P4, SPRY4, TAF9P3, KIRREL3-AS3, NME8, LOC101927630,
LOC101927652, FLJ45079, ERBB3, MIR8081, NDP, FHIT, RTN1, NDUFS5P4, PHF14, RPL26P19, LINC00624, NR3C2, HYI, CICP17, LINC00618, SRIP1, HMCN1, SLC4A8, TAS2R5, KCNN2, MIR3201, KCTD8, RPS18P12, PGBD3P4, RASSF8,
TRMT13, ATP6V0E1P1, TRIAP1P1, DST, NRG3, HSPA8P5, PCDH7, RGPD4-DT, ALOX12P2, NEK10, AKR7A3, FMN2, EPHA1-AS1, IQGAP2, LINC00639, MIR548Y, TMEM182, KCNN3, ENSAP1, KIF9-AS1, RPL31P31, ZAP70, CDCA7L, ZFYVE9P2, FGFR3P2,
RANP6, MIR4431, NPAS2, PMAIP1, ACTR3C, IGSF23, IMMP2L, LINC01492, EEF1A1P14, ABCA7, LINC00457, UBXN11, CARMN, RNA5SP189, TGFB2, IMPDH1P4, LAMP1, MAP3K21, SEC24B-AS1, SALL4P1, ZNF804A, CD300LG, NHSL1, CST13P, CKS1BP2,
FANCD2, RPL39P30, MAPK6P2, HID1, SALL4P5, SAMD5, UBBP1, RPL6P18, MIR6130, PFDN1, RPL32P34, CPS1-IT1, RNA5SP271, FAM177A1P1, SPMIP7, JCAD, PTPRD, GPR180, HMGA2, SERPINB1, SLCO3A1, FOXE1, KRAS, MIR8062, RPL5P26,
LINC01479, RNA5SP156, HORMAD2-AS1, FAM181A-AS1, PROK2, COX6CP2, OR7E39P, INSIG1, RNA5SP30, RPL23AP22, PAX2, OR7E99P, MATN1, GPR141, CEP295NL, RPL34P29, NARS2, FBXL17, FNTAP1, ZNRF4, ADAMTS9, CTNNA2, ZNF385B, RPL36AP17, SLC16A9,
RPL21P44, KCNB2, ABCA8, SPTLC1P2, FBXO40, RPS19P6, OLFM4, PRR23E, PELO, ZNF599, PAK2, PEX6, CD55, OSBPL10, LUZP2, MIR548AE1, PPP1R21, ZCCHC10, MTND5P5, FARP1, LOC101928782, COL22A1, RPL7AP57, EYA4, TSN,
RPL23AP44, THSD4, ELMO1, CR1, SUCLG2, TBXAS1, AICDA, CTAGE12P, CCDC175, C8orf44-SGK3, SORCS3, RPL17P37, EPC2, ZNF77, GTF3AP5, CST1, LOC101926942, RNU5A-4P, PGBD3P2, ADCY8, RPS29P6, NPM1P9, OSTF1, RNA5SP486, HGF,
RAD23BP2, SLC35A3, SUPT3H, IRX2, AOX1, DLX5, BMP2, CSMD1, OSBPL9P3, HTR7, CACNA2D3, DDAH1, DISC1, DNAAF5, ZDHHC22, SLC37A1, DIAPH3, FAM193B, MAP3K1, RPS27AP11, RPL26P14, RPL5P19, MMP12, PDE9A, FENDRR,
MIR3142, FAT3, IRAK1BP1, GDAP1L1, CNEP1R1, SH2D4B, CDC42SE2, CD2AP, RPS17P11, TMEM132C, SETP6, SUMO1P2, MIR4425, YAP1, TPRA1, MIR3678, MRPL58, RPS12P25, FBLN2, B3GALT2, PRPF19P1, VPS13A-AS1, VN2R20P, APCDD1, PTK2B,
TNKS, CNTNAP4, PSMC6, RNF6, EEF1A1P37, FBXW7, NCK2, SATB2, RPL23AP16, APOC1, GPBP1, ARID1B, ANO3, MIR146A, CEP63, LINC01016, MRPL2P1, LINC03122, BNIP3P13, ICOS, RPL21P103, ATP5PDP3, UGT1A10, INPP5D, CADM2,
SACK1E, UGT1A8, YTHDC2, TOMM40, RPL10P13, PPP1R2P5, LRRIQ3, MSX2, LMOD3, MS4A2, FAM170A, MTND3P7, ZCWPW1, C8orf48, LOC253573, UNC93B4, PSMA7P1, CEBPB, KRT8P21, FAM241B, DICER1, SMOX, F2RL1, RPL3P11, RPL18AP6,
RNA5SP220, UBA52P7, ASB3, FERMT2, EPHA4, LINC00423, UTS2B, SYNGAP1, RPSAP50, LINC01194, VN1R43P, PM20D2, SASH1, MIR5011, MTPN, IRF6, RPL3P8, NECAP1P1, PLEKHG1, GLIS1, ATP5MFP3, LOC100129940, KRT18P45, FOXN2, GSG1L,
ADCYAP1R1, LINC00547, RBMXP4, PDCD1LG2, ARMH4, LINC01619, ENSAP3, MRPL11, RNA5SP63, PPP1R2C, NMNAT1P3, KCNV2, PLLP, CNTNAP5, LINC00895, SH3RF1, CTNNA1P1, LOC100506974, PRICKLE1, TRIP4, MIR4494, RAPGEF6, MTHFS, RNU6-67P, TRL-TAG3-1,
MIR4268, CDH13, PTMAP6, ANK1, GABRG3, LOC101928823, PCMTD1P3, HSPA8P9, KDM1B, VDAC1P12, ANXA10, BNIP3P1, CACNA1G, FYB2, SLC9A9, CLMN, LOC101927587, SUMO2P6, RPL21P74, GPC6, DYSF, LINC00626, SCIMP, MGMT, KRT18P16,
DCAF7, MGC12916, IRX4-DT, LARS1, MESTP4, MYO16, CASP12, AHCYP3, IKZF1, RANP7, MIR4642, LOC400627, NMNAT1P2, LINC00525, HNRNPA1P41, LINC02393, TDRD15, SGCZ, NKAIN3, PCDH8, CLU, LOC101928719, DAPL1, PITPNC1, PPP1R37,
PTPRU, NCR2, ADGRL2, CRIPT, LINC00904, PSMC1P3, CASS4, RFPL4AP5, RNA5SP87, CADPS2, GLRX3P1, MSH2, CCDC85C, CFAP74, MECOM, DMXL1, SCAPER, MOBP, PABPC1P2, PUM3, MIR6503, CD33, STK11, BDKRB2, SORD,
PCSK6, SOBP, DDX25, LINC01163, MPHOSPH6, STK24, LNX1-AS2, CTAGE16P, LINC01098, TRPM1, IL19, GRIK2, NCS1, DAB1, ADAMTS9-AS2, WDR1, CPSF6, SNRPD2P1, DLC1, LOC101929004, SCARA3, INHCAP, TMC5, KCNT2, HSP90AB2P,
VWA3A, TBX3, BOC, HSPG2, TRMO, CYP27C1, HLA-DRB5, RPS3AP5, RBFOX1, RAB1A, HMGB1P29, DSTNP5

Gene set: Alzheimer Disease
